Set: ventral ectoderm
Species: Drosophila melanogaster
Database: FlyEnrichr library Anatomy GeneRIF Predicted zscore
Set type: genes predicted for the term from their co-expression with genes already linked to it

Genes (17):
- Bre1 (Bre1)
- Cbl (Cbl proto-oncogene)
- Cdk1 (Cyclin-dependent kinase 1)
- Doc1 (Dorsocross1)
- egg (eggless)
- FRG1 (FSHD region gene 1)
- gro (groucho)
- hpo (hippo)
- mof (males absent on the first)
- pnut (peanut)
- polo (polo)
- Prp19 (Pre-RNA processing factor 19)
- Ras85D (Ras oncogene at 85D)
- Septin5 (Septin 5)
- sna (snail)
- Su(H) (Suppressor of Hairless)
- Su(var)205 (Suppressor of variegation 205)
